# L-alanine catabolic process

Organism: Xenopus laevis
Source: Gene Ontology annotations
Aspect: biological process
Evidence codes: IEA electronic annotation

The chemical reactions and pathways resulting in the breakdown of L-alanine.

Genes annotated directly (3):
- gpt.L (glutamic-pyruvate transaminase (alanine aminotransferase) L homeolog): acts upstream of or within, IEA
- gpt.S (glutamic-pyruvate transaminase (alanine aminotransferase) S homeolog): acts upstream of or within, IEA
- gpt2.L (glutamic-pyruvate transaminase (alanine aminotransferase) 2 L homeolog): acts upstream of or within, IEA

Identifier: GO:0042853
Synonyms: L-alanine breakdown; L-alanine catabolism; L-alanine degradation
Parent terms: is a amino acid catabolic process; is a proteinogenic amino acid catabolic process
